# EGR4 (early growth response 4)

Organism: Homo sapiens
Source: ChEA3 tissue library, other lower GI
Content: genes co-expressed with the factor in samples of this tissue

Co-expressed genes (300):
KRT8P37 AC090602.2 USP9YP4 FABP5P1 XRCC6P2 RP11-350O14.18 MT1B ZSWIM4 AC074121.4 PPIAP17 RPL35AP15 FOXD4L3 RTN3P1 RP1-13D10.2 HINT1P1 FREY1 MAPRE1P1 AC015977.5 KRT18P68 CTAGE13P AC004066.2 SLC35G6 RP11-385M4.2 NEUROG2 KRT8P32
SUPT20HL1 NIFKP1 FEZF1 RP11-382A20.1 ALDOAP1 AC016724.6 RP11-368M16.3 RP11-227D13.2 HMGB1P13 CST4 AC015688.3 FOXB2 KRTAP10-2 IL10 HMGB1P29 MTND4P29 TRIM75 RPS18P1 EXOC5P1 KRT8P5 HOXB1 CNN2P9 RP11-460N20.4 SPDYE14 GAPDHP58
LTC4S KRT8P30 MTND6P22 CBY3 GAPDHP28 RP11-172C16.4 MTND1P22 RP11-731J8.1 RP11-609L3.1 ATP5F1E RP1-102G20.2 SNX5P1 H3C9P CPSF4L RPL22P11 RP11-471B18.1 PRB3 MT1F SDAD1P2 RP11-781E19.1 MKRN2OS DDX11L5 TUBB4BP2 CTD-2410N18.1 PANX2
CYP26C1 MSANTD1 CYP51A1P3 PSMD8P1 TLE6 TVP23CP1 MT1E PXMP4 LA16C-306E5.1 RP11-758N13.3 OR5G3 TSSK1A CD24P4 POLRMTP1 OR7A17 RP11-540D14.8 RP11-318A15.7 RP11-483G21.3 SCGB1D1 CLPSL2 RP11-760D2.13 PARP1P2 CTC-461H2.3 EI24P4 SLC15A5
CTD-2515H24.1 EEF1A1P36 HBZP1 MARK2P12 USP29 CRB3 MRPS17P9 RP11-338C15.2 ANP32CP FAM197Y6 FAM197Y8 RP11-25H11.1 CAMK2B TCEA1P2 KRTAP5-6 CSPG4P3Y CSPG4P4Y RP13-213K19.1 RNF135 AC090286.2 CBR3 RP3-341D10.1 TLCD1 MT1X FAM197Y2
WASH3P TP53TG5 SYNE4 DCAF6 RP11-288E14.2 RPS12P2 RP11-90O23.1 AJM1 KRT8P14 TMEM221 NLRP5 TNRC18P1 TUSC2 RPL7P23 FETUB RP11-486O13.5 KRT8P9 COG1 CLIC4P1 PPP1R13L SSC4D RP1-182O16.2 MEPE IL12RB1 TMSB10
PRR34 RPL5P35 AC254788.1 C19orf53 SEC11C GUCY2D ZNF683 CDK2AP2 SERPINE3 ZDHHC12 NDUFA7 ALOXE3 KRTCAP3 TBC1D3C C1orf122 HOXB5 LENG9 H2AP MRPS17 MAPK8IP1 DGLUCY AC005336.5 GEMIN8 VAMP8 MTND4LP30
MTFMT RP11-701I24.1 HOXB7 OR7E161P RP11-48O20.5 SLC25A10 EIF4A1P1 AL645728.1 SCGB1D4 C11orf52 AC068134.10 ANKRD37 RAB4B-EGLN2 TMEM141 CLCF1 AC005086.2 CITED4 PRRT3 RP11-133K1.1 HDDC3 MIF4GD YWHAZP5 STK32C GCAT NALF2
PMCHL1 OR10H1 SCX RPL9P28 ATP6V1G1 CCDC137 PTCHD4 CTD-2015H6.2 RP11-1217F2.1 GCHFR CNFN PNPLA1 BOLA2P1 RORC AP1M2 ATP5MK RP11-192H23.4 TM7SF2 MT1G RP11-727F15.14 PRR7 CTC-512J14.7 CTB-102L5.4 STPG1 CBX3P3
PRRG2 CREG2 TRIM73 GALP PDCD1 TSTD1 MAPK11 EME1 NPM1P47 CIB1 TOP6BL KCNT1 SNRNP25 PERM1 ZNF280A HINT1 RPL4P1 CRIP2 H2AJ ANAPC15 RP11-435F17.3 PEX5L FBXL16 ZFPL1 NMRK1
POP7 SYCE1L MUC20P1 DUSP18 STRA8 SCGB2A1 RPS3AP47 SH3BGRL3 SPHK1 VENTXP4 RP4-613B23.5 LIMS4 MORF4 TUBAP1 VCF1 AL358852.1 GOT2P2 IAH1 UBL5 HMGB3P10 FAM177A1 VN2R17P GTF3C6 CD52 RP11-124D2.7
ANKS3 ARL4D RXRG RPS19BP1 SPINT3 RP11-81A1.3 RPL23AP24 TIMM10 FLAD1 CH17-53B9.2 RD3 SSNA1 DUOXA1 SP5 NOP10 MT1M CYB5A COX17 NQO1 ACOT4 MAGIX RAB11FIP4 PNLIPP1 MT2A GTSF1
